# mitotic recombination

Organism: Schizosaccharomyces pombe
Source: Gene Ontology annotations
Aspect: biological process
Evidence codes: IBA biological aspect of ancestor; IEA electronic annotation; IGI genetic interaction; IMP mutant phenotype; NAS non-traceable author statement; TAS traceable author statement

The exchange, reciprocal or nonreciprocal, of genetic material between one DNA molecule and a homologous DNA region that occurs during mitotic cell cycles.

Genes annotated directly (8):
- exo1 (exonuclease I Exo1): involved in, TAS PMID:15474417
- msh2 (DNA mismatch repair protein): involved in, IBA; IEA
- rad51 (RecA family recombinase RAD51): involved in, IGI with rad57 PMID:11560889; IBA; IEA
- rlp1 (RecA family ATPase Rlp1): involved in, IMP PMID:15336631
- rqh1 (RecQ type DNA helicase Rqh1): involved in, IEA
- ssb1 (DNA replication factor A subunit Ssb1): involved in, NAS PMID:16921379
- ssb2 (single-stranded DNA-binding protein Ssb2): involved in, NAS PMID:16921379
- ssb3 (DNA replication factor A subunit Ssb3): involved in, NAS PMID:16921379

Genes annotated directly: involved in, IBA (7):
rad52 rti1 rad16 dmc1 msh3 swi10 rad57

Complexes and other annotated entities (1):
- Replication protein A complex: involved in, NAS PMID:16921379

Further genes annotated to more specific terms (14):
rad54, pxd1, swi2, rad50, tlh2, sap1, swi1, tlh1, swi3, pol1, nbs1, ctp1, swi6, swi5

Identifier: GO:0006312
Parent terms: is a DNA recombination
Child terms with annotated genes: telomere maintenance via recombination (5); gene conversion at mating-type locus (16); resolution of mitotic recombination intermediates (1)
